Organism: Caenorhabditis elegans
Source: GTRD 18.06
Method: at least one ChIP-seq meta-cluster of the factor in the promoter, -1000 to +100 bp from the transcription start site

Bound genes (501):
C08D8.6, F16A11.13, ntl-2.1, sri-5, mir-2214, mom-1, Y39B6A.5, ucr-2.2, rbg-3, F12F6.17, sym-4, fbxb-72, C53C7.t1, rps-23, hsp-60, rps-28, mdt-19, wve-1, K08F11.7, C08F8.13, ears-2, nhr-142, F56F3.11, rps-19, Y24D9A.10,
C29F3.7, kbp-4, C16C10.4, lpd-9, Y39G10AR.26, 21ur-5791, C06E4.3, mvk-1, hsr-9, R12E2.18, rfc-4, R04D3.t3, C01G10.7, rpl-22, spk-1, lin-53, F28D1.13, K07A1.19, C53B7.8, F44A2.10, Y75B12B.12, Y39B6A.37, ucr-2.1, F44A2.t1, K11H12.13,
21ur-6072, C27H6.5, C24G6.10, R11.t3, ahsa-1, uncp-18, T07H6.t2, pdi-6, kvs-3, ceh-99, rpl-7A, R11.t2, Y94H6A.3, wrm-1, atx-2, set-26, C47E8.4, ndx-6, 21ur-12279, serp-1.1, F44E5.5, mog-4, hsp-3, F26E4.16, sly-1,
wbp-4, K12H4.5, Y87G2A.1, cyc-1, atf-6, rpl-18A, cpf-2, F12F6.13, sar-1, atad-3, hpo-34, dnj-19, ZK1321.4, pph-4.1, par-2, set-21, Y87G2A.18, T10B10.13, egl-30, mtcu-2, lgg-2, cyn-10, C51F7.4, T10B10.t1, R10E11.10,
Y39G10AR.24, rsl-24D1, R03E9.7, his-4, fbxb-58, sqd-1, T23F11.10, Y22D7AL.10, R11.t1, Y53F4B.48, rps-15, eel-1, act-5, F40B5.2, rab-18, ntl-11, mcrs-1, rpb-11, gfi-3, LLC1.120, cel-1, sec-61.G, 21ur-12362, pdi-3, Y24D9A.9,
F26F2.7, F44E5.4, F38G1.t2, gst-33, C54E4.10, tbb-1, clu-1, Y38F2AR.16, Y41D4B.4, hyls-1, F44E7.9, his-3, T28F4.1, C36E8.11, nosr-1, aqp-9, C27F2.9, cct-8, F36A2.9, F44E7.4, spe-48, prmt-5, Y62F5A.12, Y55F3AR.2, Y57G11C.3,
abhd-5.2, C17C3.22, T10B10.14, spgt-1, lev-9, ekl-4, Y75B8A.31, Y37B11A.3, hrpu-2, K11H12.8, C14A11.9, T19B4.8, F52D10.12, gst-27, mans-3, srpa-68, R186.8, eef-1A.2, T20D4.13, cox-5B, simr-1, asb-2, eelo-2, arrd-21, M02F4.t1,
nhr-47, imb-3, ify-1, C39F7.1, C49A9.10, 21ur-13371, ZC506.1, 21ur-3210, ugt-40, F57B10.17, ttc-7, trap-3, atp-1, cox-5A, K11H12.12, F42D1.5, F12F6.11, efl-1, zip-4, nspc-17, C56C10.14, puf-9, F26F4.14, M02F4.t2, F58G1.11,
his-67, T04C10.9, ins-39, srh-16, F09E5.9, mrps-28, C51F7.3, Y56A3A.33, ubql-1, F59B1.8, ZK994.t2, linc-92, Y105C5A.1272, W05B2.8, dnsn-1, D1054.18, frg-1, dnj-9, 21ur-3824, haf-3, C26C6.12, F29G6.4, T05G5.5, ruvb-2, F56G4.6,
cox-6A, phip-1, C53C7.t2, mig-5, mrpl-28, phm-2, egg-5, hex-3, rpsa-1, nduf-11, cpt-2, F01G4.6, C24G6.12, rps-3A, C16D9.13, cdc-6, F56A12.8, F52D10.7, mif-4, W06B11.9, Y59E1B.5, T03F7.14, F01D4.5, fbxa-90, F48A11.4,
K10D2.5, eif-3.C, Y38E10A.t1, T10B9.11, rib-2, Y23H5B.7, F32E10.10, C34C12.2, rme-4, rpl-11.2, mir-241, K08F11.6, ndk-1, plrg-1, F26E4.14, AH9.7, cct-1, M03C11.3, tre-1, F12F6.14, C46C2.12, Y74C9A.6, cids-2, mics-1, cert-1,
21ur-2722, srz-62, smu-1, hal-3, F55A11.1, set-16, C08D8.3, icd-1, syx-5, famh-136, T21B4.20, nra-2, Y75B12B.11, W01G7.4, acin-1, Y59E1B.t2, 21ur-13331, cyp-13A12, ced-5, Y105C5A.1268, WBGene00195249, mir-5549, ZK563.t1, K09C8.11, epn-1,
C16D9.11, C56C10.15, 21ur-6650, C07H6.2, sip-1, W08E12.7, pfd-1, T19B4.9, akap-17A, C27C12.1, C08E8.12, ppm-2, Y38E10A.24, Y23H5B.10, tag-340, spas-1, fbxb-71, Y39B6A.43, bop-1, W06B11.7, C04G6.12, T05B11.10, T04C10.7, rpl-15, Y65B4BR.10,
K07C5.3, H41C03.3, prp-19, cdc-48.1, tasp-1, npp-8, nrde-2, pinn-1, T10B10.t2, linc-78, reps-1, Y38E10A.22, mir-77, ash-2, set-4, VF15C11L.1, 21ur-2031, mrps-7, C46C2.8, cyp-13A5, lin-46, cap-2, W03C9.9, ift-43, wwp-1,
rnf-121, smr-1, nol-58, ZK563.8, F08G2.13, wip-1, rpl-12, C30E1.9, his-37, vps-4, sec-61.B, tomm-20, K07D4.2, ZK994.7, F42D1.13, mir-354, ifet-1, R04D3.t2, 21ur-12748, C18A11.13, 21ur-81, mekk-3, swsn-3, anr-20, nas-10,
sls-2.1, F44E7.17, ubq-2, dld-1, C34C12.8, skr-11, ima-2, B0361.13, zip-3, F02C12.3, pde-12, cbp-1, cpn-3, sls-2.4, sec-24.1, C08F8.9, C27C12.4, R186.3, rpl-35, larp-1, R06C1.4, dad-1, F42D1.7, hpo-9, K01G5.10,
C04A11.t1, tif-1A, WBGene00021837, rheb-1, lbp-3, F10D2.13, K07A1.t1, T04C10.8, scc-2, C52E2.2, lin-54, sec-3, try-10, C17C3.23, B0393.12, Y17G9B.5, erh-1, gst-44, K07C5.13, pbrm-1, T27A8.8, dpm-3, pro-1, nhl-2, bag-1,
rps-20, hat-1, F08G2.5, fbxb-85, dct-16, apb-1, 21ur-3995, T10B9.12, F57A10.2, gmps-1, 21ur-6356, C06A5.3, 21ur-865, ecps-1, C05D2.17, knl-3, Y43F8C.22, tatn-1, F32D8.13, M02F4.12, ztf-7, B0393.10, C24H12.4, tsr-2, C05D2.16,
cnk-1, uggt-1, Y53F4B.58, npp-14, pnk-1, eef-1A.1, rsr-1, cyc-2.1, rpl-3, nhr-58, F56F3.10, hsp-90, vps-32.1, his-68, F13A7.14, tba-2, alg-5, ftt-2, VF15C11L.2, rpr-1, C16D9.10, T03F7.8, lig-4, pho-9, spcs-3,
K09C8.t1, nhr-178, ugt-37, cytb-5.1, cyp-13A8, T10B5.3, rpl-37A, emb-1, C06A1.9, dbt-1, F46B6.15, 21ur-8209, Y38E10A.31, ddp-1, F54D8.7, usp-39, 21ur-13616, ipla-6, 21ur-13256, prp-40, fbxl-2, sir-2.1, drr-2, cul-4, 21ur-7280,
rpa-2

Factor: nhr-102 (Nuclear Hormone Receptor family)
